# nucleotide kinase activity (GO:0019201)

Organism: Drosophila melanogaster
Source: FlyEnrichr library GO Molecular Function 2018
Set type: genes annotated to a Gene Ontology molecular function

Genes (12):
- Adk1 (Adenosine kinase 1)
- Adk2 (Adenosine kinase 2)
- Adk3 (Adenosine kinase 3)
- Ak1 (Adenylate kinase 1)
- Ak6 (Adenylate kinase 6)
- CG11811 (uncharacterized protein)
- CG5757 (uncharacterized protein)
- dlg1 (discs large 1)
- PNKP (Polynucleotide kinase 3'-phosphatase)
- pyd (polychaetoid)
- rad50 (rad50)
- sdt (stardust)
